Organism: Homo sapiens
Source: DISEASES (Jensen lab), knowledge channel; confidence from 1 to 5

Genes annotated directly (1):
- CSF1R (colony stimulating factor 1 receptor): confidence 5, MedlinePlus

Term: adult-onset leukoencephalopathy with axonal spheroids and pigmented glia
A leukodystrophy that is characterized by progressive dementia, apraxia, apathy, impaired balance, parkinsonism, spasticity and epilepsy and has material basis in heterozygous mutation in the CSF1R gene on chromosome 5q32.
Identifier: DOID:0080523
Synonyms: adult-onset leukodystrophy with neuroaxonal spheroids; ALSP; autosomal dominant leukoencephalopathy with neuroaxonal spheroids; familial dementia, Neumann type; familial progressive subcortical gliosis; GLIOSIS, FAMILIAL PROGRESSIVE SUBCORTICAL
Parent terms: is a autosomal dominant disease; is a leukodystrophy; is a Leukoencephalopathies
